Gene set: Neoplasms, Hormone-Dependent
Species: Homo sapiens
Database: Harmonizome dataset CTD Gene-Disease Associations
Link: http://ctdbase.org/detail.go?type=disease&acc=MESH:D009376
Set type: disease
Association: gene-disease associations by manual literature curation
Measurement: association by literature curation

Genes (51):
AKR1C1, AKR1C3, AKR1C2, BAD, BIRC5, BAX, VEGFA, AKT1, RAD51, CDK2, IL1B, CYP3A4, BCL2L1, ABCC1, CDK1, CASP3, IL6, TNF, PPARG, RB1, FSHB, DDIT3, MCL1, BCL2, CEBPB,
EGFR, ABCG2, LHB, CDKN1A, CCL2, MAPK14, GSTP1, PLA2G4A, PGR, ABCB1, CYP19A1, CCND3, TP53, HMOX1, CASP8, CDKN1B, F3, TGFB1, AR, CCNB1, COL1A1, POSTN, MMP3, SOD2, CEBPA,
PARP1
